LINC01109
Homo sapiens, Enrichr library lncHUB lncRNA Co-Expression

Set type: genes whose expression correlates most with the named gene across public RNA-seq samples
Resource: https://amp.pharm.mssm.edu/lnchub/

Genes (100):
- ADGRB2 (adhesion G protein-coupled receptor B2)
- APBA2 (amyloid beta precursor protein binding family A member 2)
- ASTN1 (astrotactin 1)
- ATP1A2 (ATPase Na+/K+ transporting subunit alpha 2)
- ATP1B2 (ATPase Na+/K+ transporting subunit beta 2)
- BAALC (BAALC binder of MAP3K1 and KLF4)
- C2orf80 (chromosome 2 open reading frame 80)
- CACNA1G (calcium voltage-gated channel subunit alpha1 G)
- CACNG7 (calcium voltage-gated channel auxiliary subunit gamma 7)
- CADM4 (cell adhesion molecule 4)
- CDH10 (cadherin 10)
- CERS1 (ceramide synthase 1)
- CLIP2 (CAP-Gly domain containing linker protein 2)
- CORO2B (coronin 2B)
- CSPG5 (chondroitin sulfate proteoglycan 5)
- CTNND2 (catenin delta 2)
- DBX2 (developing brain homeobox 2)
- DCLK2 (doublecortin like kinase 2)
- DENND2A (DENN domain containing 2A)
- DIPK1C (divergent protein kinase domain 1C)
- DNAJC18 (DnaJ heat shock protein family (Hsp40) member C18)
- DPF1 (double PHD fingers 1)
- DPYSL5 (dihydropyrimidinase like 5)
- DTNA (dystrobrevin alpha)
- EMILIN3 (elastin microfibril interfacer 3)
- FAM131B (family with sequence similarity 131 member B)
- FEZ1 (fasciculation and elongation protein zeta 1)
- FMN2 (formin 2)
- FOXG1 (forkhead box G1)
- GAREM2 (GRB2 associated regulator of MAPK1 subtype 2)
- GDF1 (growth differentiation factor 1)
- GFAP (glial fibrillary acidic protein)
- GPM6A (glycoprotein M6A)
- GPR37L1 (G protein-coupled receptor 37 like 1)
- HEPACAM (hepatic and glial cell adhesion molecule)
- HEPN1 (hepatocellular carcinoma, down-regulated 1)
- ILDR2 (immunoglobulin like domain containing receptor 2)
- IQCJ-SCHIP1 (IQCJ-SCHIP1 readthrough)
- JAM2 (junctional adhesion molecule 2)
- KCNIP1 (potassium voltage-gated channel interacting protein 1)
- LRRC4B (leucine rich repeat containing 4B)
- MAGED4 (MAGE family member D4)
- MAGED4B (MAGE family member D4B)
- MIR9-1HG (MIR9-1 host gene)
- MLC1 (modulator of VRAC current 1)
- MT3 (metallothionein 3)
- NCAN (neurocan)
- NIM1K (NIM1 serine/threonine protein kinase)
- NLGN3 (neuroligin 3)
- OLFM2 (olfactomedin 2)
- PCDHGA1 (protocadherin gamma subfamily A, 1)
- PCDHGA10 (protocadherin gamma subfamily A, 10)
- PCDHGA11 (protocadherin gamma subfamily A, 11)
- PCDHGA12 (protocadherin gamma subfamily A, 12)
- PCDHGA2 (protocadherin gamma subfamily A, 2)
- PCDHGA3 (protocadherin gamma subfamily A, 3)
- PCDHGA4 (protocadherin gamma subfamily A, 4)
- PCDHGA5 (protocadherin gamma subfamily A, 5)
- PCDHGA6 (protocadherin gamma subfamily A, 6)
- PCDHGA7 (protocadherin gamma subfamily A, 7)
- PCDHGA8 (protocadherin gamma subfamily A, 8)
- PCDHGA9 (protocadherin gamma subfamily A, 9)
- PCDHGB1 (protocadherin gamma subfamily B, 1)
- PCDHGB2 (protocadherin gamma subfamily B, 2)
- PCDHGB3 (protocadherin gamma subfamily B, 3)
- PCDHGB4 (protocadherin gamma subfamily B, 4)
- PCDHGB5 (protocadherin gamma subfamily B, 5)
- PCDHGB6 (protocadherin gamma subfamily B, 6)
- PCDHGB7 (protocadherin gamma subfamily B, 7)
- PCDHGC3 (protocadherin gamma subfamily C, 3)
- PCDHGC4 (protocadherin gamma subfamily C, 4)
- PCDHGC5 (protocadherin gamma subfamily C, 5)
- POU3F2 (POU class 3 homeobox 2)
- PPP2R2B (protein phosphatase 2 regulatory subunit Bbeta)
- PSRC1 (proline and serine rich coiled-coil 1)
- PTN (pleiotrophin)
- PTPRZ1 (protein tyrosine phosphatase receptor type Z1)
- PURG (purine rich element binding protein G)
- QKI (QKI, KH domain containing RNA binding)
- RFTN2 (raftlin family member 2)
- RFX4 (regulatory factor X4)
- RGMA (repulsive guidance molecule BMP co-receptor a)
- SCHIP1 (schwannomin interacting protein 1)
- SEPTIN7 (septin 7)
- SFXN5 (sideroflexin 5)
- SLC1A3 (solute carrier family 1 member 3)
- SLITRK2 (SLIT and NTRK like family member 2)
- SYT11 (synaptotagmin 11)
- TRIL (TLR4 interactor with leucine rich repeats)
- TRIM9 (tripartite motif containing 9)
- TRO (trophinin)
- TSC22D4 (TSC22 domain family member 4)
- TTYH1 (tweety family member 1)
- TUBA1A (tubulin alpha 1a)
- TUBB2A (tubulin beta 2A class IIa)
- TUBB2B (tubulin beta 2B class IIb)
- VXN (vexin)
- WSCD1 (WSC domain sialate O sulfotransferase 1)
- ZIC1 (Zic family zinc finger 1)
- ZNF853 (zinc finger protein 853)
